Phenotype: abnormal allogrooming behavior
Species: Mus musculus
Database: Mouse Genome Informatics, Mammalian Phenotype annotations of single-gene genotypes
Description: defects in the standard of behavior in which individuals in a cohort clean or maintain one another's outer body or appearance
Identifier: MP:0011000
Synonyms: abnormal allogrooming behaviour; abnormal allopreening behavior; abnormal allopreening behaviour
Parent terms: is a abnormal grooming behavior
Child terms with annotated genes: abnormal whisker trimming behavior (3)

Genes whose perturbation gives this phenotype (2):
- Shank3 (SH3 and multiple ankyrin repeat domains 3): Shank3<tm3.1Gfng>/Shank3<+> PMID:26687841; Shank3<em1Hzo>/Shank3<em1Hzo> PMID:30610205
- Itpr3 (inositol 1,4,5-triphosphate receptor 3): Itpr3<tf>/Itpr3<tf> PMID:17559418

Further genes annotated to more specific terms (3):
- Dvl1 (dishevelled segment polarity protein 1)
- Cplx2 (complexin 2)
- Usf1 (upstream transcription factor 1)
